establishment of protein localization to membrane
Danio rerio, Gene Ontology annotations

The directed movement of a protein to a specific location in a membrane.

Identifier: GO:0090150
Synonyms: establishment of protein localisation in membrane; establishment of protein localization in membrane
Parent terms: is a establishment of protein localization; is a localization within membrane
Child terms with annotated genes: protein targeting to membrane (31); protein insertion into membrane (24); establishment of protein localization to plasma membrane (18); establishment of protein localization to endoplasmic reticulum membrane (1); neurotransmitter receptor transport to plasma membrane (6); extraction of mislocalized protein from membrane (3); establishment of protein localization to postsynaptic membrane (5)
Aspect: biological process
Evidence codes: IEA electronic annotation; IMP mutant phenotype

Genes annotated directly (3):
- get3 (guided entry of tail-anchored proteins factor 3, ATPase): involved in, IEA
- ovol1a (ovo-like zinc finger 1a): acts upstream of or within, IMP PMID:20463035
- get1 (guided entry of tail-anchored proteins factor 1): involved in, IEA

Further genes annotated to more specific terms (72):
- ankrd13c (ankyrin repeat domain 13C)
- arfrp1 (ARF related protein 1)
- atad1a (ATPase family AAA domain containing 1a)
- atad1b (ATPase family AAA domain containing 1b)
- atp13a1 (ATPase 13A1)
- bag6l (BCL2 associated athanogene 6, like)
- bcs1l (BCS1 ubiquinol-cytochrome c reductase complex chaperone)
- blzf1 (basic leucine zipper nuclear factor 1)
- camlg (calcium modulating ligand)
- ccdc47 (coiled-coil domain containing 47)
- cox18 (cytochrome c oxidase assembly factor COX18)
- emc10 (ER membrane protein complex subunit 10)
- emc2 (ER membrane protein complex subunit 2)
- emc3 (ER membrane protein complex subunit 3)
- emc4 (ER membrane protein complex subunit 4)
- emc6 (ER membrane protein complex subunit 6)
- emc7b (ER membrane protein complex subunit 7b)
- erbin (erbb2 interacting protein)
- exoc4 (exocyst complex component 4)
- get4 (guided entry of tail-anchored proteins factor 4)
- golga7bb (golgin A7 family, member Bb)
- golph3b (golgi phosphoprotein 3b)
- grip1 (glutamate receptor interacting protein 1)
- lrrc7 (leucine rich repeat containing 7)
- mmgt1 (membrane magnesium transporter 1)
- mtx3 (metaxin 3)
- naca (nascent polypeptide associated complex subunit alpha)
- nacad (NAC alpha domain containing)
- ncln (nicalin)
- nomo (nodal modulator)
- nsfa (N-ethylmaleimide-sensitive factor a)
- oxa1l (OXA1L mitochondrial inner membrane protein)
- phaf1 (phagosome assembly factor 1)
- prepl (prolyl endopeptidase like)
- rab11a (RAB11a, member RAS oncogene family)
- rab34b (RAB34, member RAS oncogene family b)
- rab3gap2 (RAB3 GTPase activating protein subunit 2 (non-catalytic))
- rilpl1 (Rab interacting lysosomal protein-like 1)
- rilpl2 (Rab interacting lysosomal protein-like 2)
- scrib (scribble planar cell polarity protein)
- sec61a1b (SEC61 translocon subunit alpha 1b)
- sec61g (SEC61 translocon subunit gamma)
- sgtb (small glutamine rich tetratricopeptide repeat co-chaperone beta)
- si:dkey-82o10.4 (si:dkey-82o10.4)
- srp54 (signal recognition particle 54)
- srp72 (signal recognition particle 72)
- srpra (SRP receptor subunit alpha)
- sys1 (SYS1 golgi trafficking protein)
- tmco1 (transmembrane and coiled-coil domains 1)
- tmem147 (transmembrane protein 147)
- tram1 (translocation associated membrane protein 1)
- trarg1a (trafficking regulator of GLUT4 (SLC2A4) 1a (gene/pseudogene))
- ubl4a (ubiquitin like 4A)
- vamp7 (vesicle associated membrane protein 7)
- vps35 (VPS35 retromer complex component)
- vps37ba (VPS37B subunit of ESCRT-I a)
- vps37d (VPS37D subunit of ESCRT-I)
- zdhhc1 (zDHHC palmitoyltransferase 1)
- zdhhc11 (zDHHC palmitoyltransferase 11)
- zdhhc12a (zDHHC palmitoyltransferase 12a)
- zdhhc12b (zDHHC palmitoyltransferase 12b)
- zdhhc18a (zDHHC palmitoyltransferase 18a)
- zdhhc18b (zDHHC palmitoyltransferase 18b)
- zdhhc2 (zDHHC palmitoyltransferase 2)
- zdhhc20a (zDHHC palmitoyltransferase 20a)
- zdhhc21 (zDHHC palmitoyltransferase 21)
- zdhhc23b (zDHHC palmitoyltransferase 23b)
- zdhhc24 (zDHHC palmitoyltransferase 24)
- zdhhc3a (zDHHC palmitoyltransferase 3a)
- zdhhc6 (zDHHC palmitoyltransferase 6)
- zdhhc7 (zDHHC palmitoyltransferase 7)
- zdhhc9 (zDHHC palmitoyltransferase 9)
